# PD139245

Organism: Homo sapiens
Source: Probes & Drugs

Targets (5):
- MURE: covalent
- MURB: covalent
- CAVIN4 (caveolae associated protein 4): covalent
- TGM2 (transglutaminase 2): covalent; biochemical pActivity 4.54
- MURD: covalent
